Organism: Macaca mulatta
Source: Gene Ontology annotations
Aspect: cellular component
Evidence codes: IBA biological aspect of ancestor; IEA electronic annotation

Genes annotated directly (2):
- SLX1A (structure-specific endonuclease subunit SLX1A): part of, IEA
- SLX4 (SLX4 structure-specific endonuclease subunit): part of, IBA; IEA

GO term: Slx1-Slx4 complex
A heterodimeric protein complex that possesses an endonuclease activity that specifically cleaves certain types of branched DNA structures; because such structures often form during the replication ribosomal DNA (rDNA) repeats, the complex plays a role in the maintenance of rDNA. The subunits are known as Slx1 and Slx 4 in budding and fission yeasts, and are conserved in eukaryotes.
Identifier: GO:0033557
Parent terms: is a nuclear protein-containing complex; part of nuclear chromosome
